microRNA set: angiotensin maturation (GO:0002003)
Species: Mus musculus
Database: miEAA, GO Annotations indirect mature

microRNAs (3):
- mmu-miR-682
- mmu-miR-19b-3p
- mmu-miR-340-5p
